# Alpha6Beta4Integrin

Organism: Homo sapiens
Source: NetPath, ConsensusPathDB

Genes (71):
PIK3R2, RTKN, TP73, ERBIN, RAC1, LAMB2, PIK3R1, PTK2, YWHAQ, CLCA1, CD151, PRKCD, DST, SMAD3, FYN, PTPN11, PIK3CA, SFN, YWHAZ, AR, PAK1, YWHAE, LAMC2, COL17A1, RPSA,
SHC1, PRKCA, MET, RHOA, AKT1, PIK3R3, EGFR, PIK3CG, YES1, LAMB3, MAPK1, EIF4E, PLEC, BAD, GRB2, JUN, LAMC1, ABL1, MTOR, YWHAB, LAMA5, EPHB2, LAMB1, ITGB4, IRS1,
SRC, NTN1, FOS, IRS2, EIF6, LAMA2, ITGA6, EIF4EBP1, ERBB2, YWHAH, DSP, MAPK14, SMAD2, GAB1, LAMA3, VIM, MST1R, MAPK3, PIK3CD, RPSA2, PIK3CB
